decreased purkinje cell number
Mus musculus (genes given as human orthologs), Harmonizome dataset MPO Gene-Phenotype Associations

fewer than normal neuronal cells that are located in the interface of the molecular and granular layers of the cerebellar cortex (Mammalian Phenotype Ontology, MP_0000880)

Link: http://www.informatics.jax.org/searches/Phat.cgi?id=MP:0000880
Set type: phenotype
Association: gene-phenotype associations from phenotyping studies of knockout mice
Measurement: association by various assays depending on phenotype

Genes (43):
ARCN1, B4GALT2, KCNJ6, NAGLU, EGFR, EBF2, CERS1, LYST, COMMD3-BMI1, ATF2, PFDN5, KL, NPC1, PRNP, TRPC3, CAMK4, HERC1, GRID2, AGTPBP1, ALS2, ZNF423, PHYH, RORA, CACNA2D2, ARSG,
SCYL1, SUMF1, FMR1, TRIM2, FZD4, CADPS2, SCN8A, PSAP, PI4K2A, VIM, ANK3, IREB2, ERBB3, RELN, NPC2, PURA, THRB, ATXN1
